negative regulation of osteoblast proliferation
Danio rerio, Gene Ontology annotations

Any process that stops, prevents or reduces the rate or extent of osteoblast proliferation.

Identifier: GO:0033689
Synonyms: down regulation of osteoblast proliferation; down-regulation of osteoblast proliferation; downregulation of osteoblast proliferation
Parent terms: is a negative regulation of cell population proliferation; is a regulation of osteoblast proliferation
Regulates: negatively regulates osteoblast proliferation
Aspect: biological process
Evidence codes: ISS sequence or structural similarity

Genes annotated directly (1):
- atraid (all-trans retinoic acid induced differentiation factor): involved in, ISS
